Organism: Danio rerio
Source: Alliance of Genome Resources disease annotations
Evidence codes: IEA electronic annotation

Associated genes (2):
- guca1aa (guanylate cyclase activator 1Aa): implicated via orthology, IEA based on GUCA1A (Hsa)
- guca1ab.1 (guanylate cyclase activator 1Ab.1): implicated via orthology, IEA based on GUCA1A (Hsa)

Disease: cone-rod dystrophy 14
A cone-rod dystrophy that is characterized by deterioration of the cone in childhood or early adult life and progressive deterioration of the rod photoreceptor cells in later life that has material basis in mutation in the GUCA1A gene on chromosome 6p21.1.
Identifier: DOID:0080314
Synonyms: COD3; cone dystrophy 3; CORD14; GUCA1A-RELATED CONDITION; GUCA1A-RELATED DISORDERS
Parent terms: is a cone-rod dystrophy; is a retinitis pigmentosa
